microRNA set: AP003900.6
Species: Homo sapiens
Database: miEAA, NPInter mature

microRNAs (10):
- hsa-miR-3167
- hsa-miR-382-5p
- hsa-miR-452-3p
- hsa-miR-4676-3p
- hsa-miR-379-3p
- hsa-miR-200a-5p
- hsa-miR-491-3p
- hsa-miR-892c-3p
- hsa-miR-6835-3p
- hsa-miR-141-3p
